TCF7-22412390-EML-MOUSE
Mus musculus (genes given as human orthologs), Harmonizome dataset ChEA Transcription Factor Binding Site Profiles

Study: PMID:22412390
Set type: transcription factor binding site profile
Association: gene-transcription factor binding site profile associations from low-throughput or high-throughput transcription factor functional studies
Measurement: association by data aggregation

Genes (1468):
AAK1, AAR2, AARS2, AARSD1, ABCA2, ABCA3, ABCA4, ABCA7, ABCD4, ABHD6, ACACB, ACHE, ACOT11, ACOT7, ACOXL, ACTL10, ACY1, ADAM15, ADAMTS17, ADAMTS2, ADAMTS4, ADAMTSL5, ADAP1, ADAR, ADCY1,
ADCY2, ADGRD1, ADGRG1, ADGRG5, ADIPOR2, ADSS1, AFAP1L1, AFF3, AGAP1, AGO2, AGTPBP1, AGTRAP, AHDC1, AKAP8L, AKAP9, AKT2, ALDH4A1, ALG3, ALKBH3, ALOX5, ALPL, AMIGO1, AMPD1, AMPD2, ANGEL1,
ANGPTL8, ANKFN1, ANKH, ANKRD27, ANKRD35, ANKRD44, ANKRD53, ANKRD61, ANO8, ANP32A, ANTXR1, AOPEP, AOX1, AP2A1, AP3D1, AP5B1, APOA1, APOBEC2, APOE, APRT, AQP6, ARAP1, ARF1, ARFGEF2, ARHGAP19,
ARHGAP22, ARHGAP26, ARHGAP39, ARHGAP40, ARHGAP45, ARHGEF11, ARHGEF28, ARID1A, ARID3A, ARID3B, ARL4D, ARL8A, ARMC9, ARPC1A, ARPC3, ARPC5L, ARRDC5, ARSB, ART3, ASCC2, ASNSD1, ASPG, ASPNAT, ASPSCR1, ATG7,
ATN1, ATOH8, ATP11A, ATP13A2, ATP5F1D, ATP6V0C, ATP6V1G1, ATP8B2, ATP9B, ATPAF1, ATXN1, AZIN2, B3GNT7, B4GALNT1, B4GALT2, BAD, BAG3, BAHCC1, BAIAP2L1, BANP, BAZ1A, BAZ2B, BBS9, BBX, BCAN,
BCAR1, BCAT2, BCL11B, BCL3, BCOR, BEGAIN, BEND3, BEND4, BFSP2, BICD2, BICDL1, BIN3, BLK, BMI1, BMP8A, BORCS7, BPI, BPNT1, BRAT1, BRI3, BRI3BP, BRSK2, BTBD2, C14orf93, C18orf32,
C19orf25, C19orf67, C1orf198, C1orf21, C22orf23, C3orf18, CABYR, CACNA1C, CACNA2D2, CACNB3, CACNG4, CACNG8, CADM4, CAMK1D, CAMK2A, CAMK2G, CAMTA1, CAPN1, CAPN2, CAPN5, CARD11, CARD19, CARD9, CARMIL1, CARMIL3,
CASZ1, CBARP, CBFA2T2, CBLC, CBLN3, CBX6, CBX7, CCDC12, CCDC14, CCDC142, CCDC150, CCDC40, CCDC57, CCDC85B, CCDC9, CCDC92, CCIN, CCNC, CCND1, CCND2, CCRL2, CD247, CD276, CD34, CD5,
CD82, CDC16, CDC42BPA, CDC42EP4, CDC45, CDCA5, CDH17, CDKAL1, CDX1, CEBPE, CELF1, CELF4, CELF5, CELSR1, CENPI, CENPT, CEP192, CEP290, CFDP1, CHD2, CHD5, CHD7, CHLSN, CHMP1B, CHMP2A,
CHRDL2, CHST12, CIMIP2B, CIRBP, CISD3, CKLF, CLASRP, CLCC1, CLDN14, CLDND2, CLEC4G, CLIP2, CLPB, CMIP, CMSS1, CMTM7, CMTR1, CNIH2, CNIH3, COA8, COG7, COG8, COIL, COL13A1, COL23A1,
COL26A1, COLQ, COMMD3, COMMD7, COMMD9, COPS6, COPS7B, COQ2, CORO1A, CORO6, COX19, COXFA4L2, CPEB3, CPNE2, CRACR2A, CRCP, CRISPLD2, CRYGN, CRYL1, CSDE1, CSF2RB, CSGALNACT2, CSK, CSNK1G2, CSNK2A2,
CSRP1, CSTB, CTDSP1, CTNNB1, CTSB, CTTN, CTTNBP2, CUBN, CUX1, CXXC5, CYBA, CYP26B1, CYP2W1, CYRIB, DAPK2, DAPK3, DAPP1, DBNDD1, DBP, DCAF15, DCAF4, DCAKD, DCST1, DCTD, DCUN1D2,
DCUN1D4, DDA1, DDHD1, DDI2, DDIT4, DDRGK1, DDX23, DEDD2, DENND2D, DENND6B, DEPDC5, DGKG, DHRS13, DHX32, DIO1, DIP2A, DIS3L2, DISC1, DMAP1, DMWD, DNAAF1, DNAAF5, DNAJB5, DNAJC11, DNAJC16,
DNAJC7, DNM1, DNMT3A, DOCK6, DOHH, DOK2, DOK3, DOK4, DOP1B, DORIP1, DPCD, DQX1, DRC9, DRG2, DTNB, DTX1, DTX2, DUS1L, DUSP28, DUSP29, DUSP7, DYM, DYNC2LI1, DYNLT2B, E2F6,
ECE2, ECM1, ECT2L, EDARADD, EFCC1, EFNA2, EFNA4, EGFL7, EGLN3, EHD2, EIF2AK1, EIF2B1, EIF3G, EIF3H, EIF3L, EIF4ENIF1, EIF5B, ELF4, ELL, ELOA, ELOVL5, EMID1, ENHO, ENO1, ENTHD1,
ENTREP3, EPG5, EPHB2, EPOR, EPS15L1, ERG, ERI3, ERRFI1, ETHE1, ETNK2, ETV3, ETV5, EVI5L, EXTL3, F12, FAHD2A, FAM149B1, FAM169A, FAM187B, FANCC, FANCE, FANK1, FARS2, FBLN5, FBXL18,
FBXO10, FBXO21, FBXO31, FBXO46, FBXW2, FBXW4, FBXW8, FCHO1, FCHSD1, FERMT3, FGD3, FGF19, FGF3, FHAD1, FILIP1L, FIS1, FIZ1, FLNB, FLOT1, FLRT2, FLT3, FMNL2, FNDC11, FNDC7, FOXC1,
FOXH1, FOXRED1, FRMD8, FTL, FURIN, FUT7, GABBR2, GADD45B, GALNT2, GALR1, GALR3, GARNL3, GAS2L2, GATA2, GBF1, GCAT, GCK, GCNT2, GCNT4, GEM, GEMIN7, GFOD1, GFY, GGA1, GGT7,
GIT1, GK5, GLB1L, GLDN, GLIPR2, GLIS2, GLRX2, GLS2, GMDS, GMPR, GNA11, GNA12, GNA15, GNAI2, GNAL, GNAS, GNAZ, GNB1L, GNB2, GNG12, GNG7, GORASP1, GP5, GPAT2, GPAT4,
GPATCH3, GPC5, GPR179, GPR20, GPS1, GPSM2, GRAMD4, GRAP2, GRHL3, GRIA2, GRIFIN, GRIN1, GRIP2, GRK6, GRM4, GSTM2, GSTP1, GTF2H3, GTF2IRD1, GTF2IRD2, GTF3C3, GTF3C5, GTPBP1, GTPBP3, GUF1,
GYPC, GYS2, GZMM, H2AC15, H2AC20, H2AC7, H2AC8, H2BC9, H3C4, H3C7, H4C12, H4C2, H4C3, H4C4, HDAC10, HDAC7, HELZ, HEMK1, HES1, HES3, HES6, HEXB, HGFAC, HGSNAT, HHAT,
HIC1, HIP1, HIVEP2, HLCS, HM13, HMCES, HMG20A, HMGA2, HNRNPL, HOGA1, HOPX, HOXA7, HOXD12, HOXD3, HPCA, HPCAL1, HPS4, HRC, HRH2, HRH3, HS1BP3, HS6ST1, HSD17B12, HSDL1, HSPA12B,
HUWE1, HVCN1, HYAL3, HYLS1, ID1, IDNK, IER3, IFT54, IFT88, IGF2BP3, IL16, IL17D, IL1RAPL1, IL21R, IL6R, IMMP2L, IMPDH1, IMPDH2, INA, INF2, INO80B, INPP4A, INPP5A, INPP5D, INSM2,
INTS1, INTS14, IQCE, IQGAP2, IRAK2, IRF2BP1, IRGQ, ISCU, ISLR2, ITGA9, ITM2C, ITPA, ITPK1, ITPKC, ITPR2, ITPRIPL2, ITSN1, JADE1, JAG2, JARID2, JDP2, JUND, KATNIP, KBTBD7, KCNJ6,
KCNK9, KCNMA1, KCNN3, KCNN4, KCNQ1, KCNS2, KCNT1, KCTD15, KCTD17, KDM2B, KDM5B, KHNYN, KIAA1549, KIF21B, KIF22, KIF5A, KISS1R, KLC2, KLF1, KLF16, KLHDC1, KLHL7, KLHL8, KMT5B, KREMEN1,
LAMB2, LAMC1, LAMC3, LAMTOR5, LARS2, LAT2, LATS2, LDB1, LDLRAD3, LDLRAD4, LDLRAP1, LEF1, LEMD2, LGALS8, LGR6, LGTN, LHFPL4, LHFPL5, LHPP, LHX3, LIF, LIMD2, LIMK1, LIMK2, LIN7B,
LIPC, LIPE, LITAF, LLGL1, LMNA, LMNB2, LPIN1, LRCH1, LRFN1, LRMDA, LRRC25, LRRC47, LRRC59, LRRC8B, LRRK1, LSM10, LSM14B, LTBP3, LUZP1, LYRM2, LYRM9, LYZL4, M1AP, MACROD1, MACROH2A1,
MAD1L1, MADD, MAFF, MAGI1, MAGOH, MALAT1, MAN1C1, MAN2A2, MANF, MAP3K19, MAP3K6, MAP4K2, MAP4K5, MAP6, MAP7, MAPK11, MAPKAPK2, MAPKBP1, MAPT, MARK4, MARS2, MAST2, MAVS, MC5R, MCM2,
MCM3AP, MCOLN1, MDC1, MDGA1, MDM4, MDN1, MED12L, MED18, MED28, MED6, MEF2A, MEF2B, METAP2, METRNL, METTL27, MEX3D, MFGE8, MFSD12, MFSD8, MGAT1, MGAT4A, MGME1, MGRN1, MICALL1, MICALL2,
MICU2, MIEN1, MIMS2, MIR1199, MIR150, MIR23B, MIR24-1, MIR27B, MIR599, MIR718, MIR760, MIR875, MITF, MLLT6, MMD, MMP14, MMP24, MMP28, MORN1, MOS, MRGPRE, MROH2A, MRPL15, MRPL21, MRPL22,
MRPL33, MRPL36, MRPL37, MRPL42, MRPL48, MRPS21, MRPS24, MRPS31, MRTFB, MSH3, MSH4, MST1R, MTCL2, MTFR2, MTMR1, MUC5B, MXD3, MYADM, MYBPC2, MYBPC3, MYCN, MYH7B, MYH9, MYL11, MYL6B,
MYO1C, MYOM3, NAA16, NAB2, NACAD, NACC2, NAV2, NCF1, NCLN, NCOA2, NCS1, NDUFA11, NDUFB11, NDUFS6, NECAB3, NECTIN2, NEMP1, NENF, NEO1, NET1, NEURL1, NFATC1, NFATC2, NFE2, NFIB,
NFIC, NFIX, NFKB1, NFKBIL1, NFKBIZ, NFRKB, NHERF4, NIBAN1, NIBAN2, NINJ1, NIPAL2, NKIRAS2, NLE1, NLGN2, NLRX1, NOL10, NOL12, NOL3, NOP53, NOS1AP, NOS3, NOSIP, NOTCH2, NPAS4, NPEPPS,
NPHP1, NPTXR, NR1H3, NRF1, NRIP1, NRIP3, NRROS, NSMCE1, NT5C2, NTNG2, NUCB1, NUDC, NUDT17, NUP214, NUP42, NUP50, NXN, NXNL2, OAF, OAZ1, OGDHL, OIT3, OPALIN, OPRM1, ORAI2,
OSBPL10, OSBPL1A, OSBPL5, OTULIN, P4HTM, PABPC4, PACC1, PACS2, PADI4, PARP10, PARP3, PARP9, PARVB, PARVG, PATZ1, PCGF2, PCGF5, PCNX2, PCNX3, PCYOX1L, PCYT2, PDCD1, PDE2A, PDE4D, PDE5A,
PDE7A, PDGFB, PDLIM7, PDPK1, PDSS2, PDXP, PDZD2, PEBP4, PEDS1, PEPD, PEX14, PEX6, PFDN2, PFDN5, PFKP, PFN3, PGAM1, PGK1, PHC2, PHC3, PHF21A, PHF21B, PHLPP1, PICK1, PIDD1,
PIGC, PIGK, PIGT, PIK3R6, PILRB, PIM1, PIM2, PITPNC1, PITRM1, PITX3, PKD1L2, PKD2L2, PKIG, PKN3, PKP2, PLA2G5, PLBD2, PLCG2, PLCH2, PLCL1, PLEC, PLEKHA5, PLEKHG2, PLEKHG3, PLEKHO1,
PLEKHO2, PLOD1, PLPP3, PLSCR3, PLXNC1, PLXND1, PMEPA1, PNKD, PNRC2, PODXL2, POLL, POLR2F, POLR2L, POLR3B, POLR3H, POMP, POP1, POR, PPA2, PPM1D, PPM1G, PPM1J, PPP1R16A, PPP2R2C, PPP2R5B,
PPP2R5C, PRDM11, PREX1, PRKAG1, PRKAG2, PRKCQ, PRKRIP1, PRMT2IP, PRPSAP1, PRR12, PRR5, PRRC2B, PRRT2, PRRT3, PRSS16, PRTG, PSD4, PSMB3, PSMD2, PSTPIP1, PSTPIP2, PTCH1, PTDSS2, PTGR3, PTH1R,
PTH2, PTK2, PTK2B, PTMS, PTP4A3, PTPN21, PTPRE, PTPRS, PURA, PURG, PVR, PYCR3, QRICH1, QSER1, QTMAN, R3HDM4, RAB11FIP4, RAB25, RAB3IL1, RAB4A, RAB4B, RABGGTA, RABL6, RAD51B, RAD54B,
RALGDS, RAMP1, RAP1GAP2, RAP1GDS1, RAPGEF1, RAPGEF3, RARA, RASAL1, RASGRP2, RASSF1, RBBP5, RBM10, RBM28, RBPMS, RBPMS2, RCAN3, RCBTB1, RCC1L, RCC2, RCSD1, RENBP, RERE, RET, REXO1, RFLNB,
RFNG, RFT1, RFX4, RFX7, RGL1, RGS12, RHBDF2, RHBDL3, RHCG, RMI2, RNASEH1, RNASEK, RNF114, RNF121, RNF182, RNF185, RNF220, RNF26, RNF43, RNF7, RNPEP, RNU11, ROPN1, ROR2, RP1,
RPA1, RPL13, RPL17, RPL18, RPL31, RPL35, RPL35A, RPL38, RPLP2, RPP25L, RPRD1B, RPS19BP1, RPS3, RPUSD4, RRP12, RRP9, RSPH14, RSPH3, RTN4R, RTRAF, RUFY1, RUFY4, RUNX1, RUNX2, RUNX3,
RUSC1, RUVBL1, RXRA, S1PR4, SACK1E, SACK1H, SAMD7, SAMHD1, SAP30BP, SAR1B, SART1, SART3, SASH1, SBNO1, SBNO2, SCAMP5, SCN1B, SCN8A, SCNN1B, SCPEP1, SCRT1, SDC1, SDC3, SDCCAG8, SEC22A,
SEC22B, SEC22C, SEC24C, SELENON, SEMA3B, SEMA3G, SEMA4D, SEMA6A, SEMA7A, SERGEF, SERINC5, SF1, SF3A3, SGSH, SGTB, SH2B2, SH2D3C, SH3BP5, SH3GLB2, SH3TC2, SHC1, SHC3, SHISA5, SIK3, SIL1,
SIPA1, SIRAL1, SIRT7, SKIC8, SLA2, SLC11A1, SLC11A2, SLC16A14, SLC17A7, SLC1A7, SLC22A15, SLC22A23, SLC23A2, SLC25A13, SLC25A35, SLC25A42, SLC25A45, SLC29A4, SLC2A4, SLC2A6, SLC2A8, SLC34A3, SLC35B3, SLC35D2, SLC35E4,
SLC39A11, SLC39A14, SLC41A3, SLC43A3, SLC45A4, SLC49A4, SLC6A6, SLC7A11, SLC7A8, SLC8B1, SMAD3, SMAD5, SMAD7, SMAP2, SMARCA4, SMG9, SMN1, SMPD5, SMTN, SMU1, SMUG1, SMYD4, SNAI1, SNAPIN, SNHG12,
SNORA52, SNORA61, SNORD104, SNORD15A, SNORD55, SNORD68, SNORD88C, SNORD99, SNRNP27, SNRNP70, SNRPA1, SNRPC, SNX29, SNX30, SNX31, SNX4, SNX5, SOCS7, SOHLH2, SOX13, SP2, SPAG1, SPATA20, SPC25, SPEG,
SPHK2, SPI1, SPIDR, SPIRE2, SPNS2, SPR, SPSB1, SPTBN4, SPTLC1, SRA1, SRC, SRCIN1, SRPRA, SRRM4, SSBP4, SSR2, ST3GAL4, ST6GALNAC3, STAB1, STAG1, STAMBP, STAT1, STIM1, STK16, STK38L,
STK4, STN1, STOML2, STON2, STRN4, STX11, SUGP1, SULF2, SULT2B1, SUMO2, SUN2, SV2C, SVBP, SYK, SYNGR1, SYP, SYTL1, SZRD1, TAB1, TACO1, TAF13, TAF1B, TAF1C, TANGO6, TAPBP,
TAS1R1, TAS1R2, TAS1R3, TBC1D16, TBC1D8, TBC1D9B, TBCE, TBX6, TCF7, TEP1, TESC, TET3, TEX10, THAP3, THOC2, THRA, THSD7B, TIAM1, TICAM2, TIFA, TIRAP, TJP2, TK2, TLE3, TLE5,
TM6SF2, TMBIM1, TMBIM4, TMC1, TMC6, TMED9, TMEM123, TMEM131L, TMEM151A, TMEM151B, TMEM163, TMEM167B, TMEM176A, TMEM176B, TMEM184A, TMEM184B, TMEM216, TMEM253, TMEM256, TMEM270, TMEM40, TMEM44, TMEM50A, TMEM63A, TMEM95,
TMPRSS6, TMSB4X, TNFAIP3, TNFAIP8, TNFRSF19, TNFSF12, TNFSF12-TNFSF13, TNK2, TNKS, TNNI1, TNRC18, TNS1, TNS3, TNXB, TOMM34, TONSL, TOP1, TOP3B, TP53I11, TP53RK, TRAF3, TRAPPC9, TRIM62, TRIM8, TRIO,
TRIP4, TRMT1, TRMT44, TRNP1, TRPC2, TRPC7, TRPM1, TRPM2, TRPV2, TSEN15, TSGA13, TSHZ1, TSLIG3B, TSPAN15, TSPAN2, TSPAN4, TSPAN5, TSPAN9, TSPOAP1, TTBK1, TTC17, TTC28, TTC36, TTC7A, TTLL1,
TTLL4, TUBB, TUBB2A, TUT7, TXNDC9, TXNIP, TXNRD1, TXNRD2, TYW1, U2AF2, UBAC1, UBALD1, UBC, UBE2G2, UBE2L3, UBR1, UBXN11, UFD1, UGGT1, UIMC1, UMPS, UNC13A, UNC13D, UNC45B, UNC5A,
UNC93B1, USF1, USP30, USP48, USP6NL, USP7, UST, UTP23, UTRN, UVRAG, VAMP1, VANGL1, VANGL2, VAV3, VEGFB, VGF, VGLL4, VHL, VKORC1L1, VMAC, VPS13B, VPS37D, VPS45, VPS9D1, VRK2,
VWA8, WDFY4, WDR18, WDR48, WDR55, WDR6, WDR7, WNK2, WNT5B, WNT6, WNT9A, WRN, XKR6, XKR7, XKR8, XPO5, XRCC3, XRRA1, YBEY, YBX3, YIF1A, YPEL1, YPEL3, ZBTB10, ZBTB16,
ZBTB32, ZBTB39, ZBTB7B, ZC3H7A, ZC3H7B, ZCCHC24, ZDHHC18, ZDHHC7, ZDHHC8, ZER1, ZFPL1, ZFPM1, ZFTRAF1, ZFYVE21, ZHX2, ZKSCAN1, ZKSCAN5, ZKSCAN8, ZMIZ1, ZMYM5, ZNF236, ZNF266, ZNF276, ZNF280B, ZNF496,
ZNF524, ZNF580, ZNF593, ZNF608, ZNF609, ZNF664, ZNF687, ZNF704, ZNF710, ZNF76, ZNF777, ZNF827, ZNF839, ZNRF3, ZSCAN21, ZSWIM1, ZW10, ZYG11B
